Reflex, Ankle, Decreased
Homo sapiens, DisGeNET, curated associations

UMLS: C0751473
Class: Finding

Associated genes (5):
- ABAT (4-aminobutyrate aminotransferase): score 0.30; CTD; 1 papers
- CHRNB2 (cholinergic receptor nicotinic beta 2 subunit): score 0.30; CTD; 1 papers
- PMP22 (peripheral myelin protein 22): score 0.30; CTD; 1 papers
- ATXN7 (ataxin 7): score 0.30; CTD; 1 papers
- TTPA (alpha tocopherol transfer protein): score 0.30; CTD; 1 papers
